Gene list: Blood_CT2_CD14 monocyte
Species: Homo sapiens
Database: Harmonizome dataset HuBMAP ASCT+B Augmented with RNA-seq Coexpression
Set type: cell type
Association: gene-cell type associations from curated genetic association studies
Measurement: association by various assays and literature curation

Genes (12):
- CCR2 (C-C motif chemokine receptor 2)
- CD14 (CD14 molecule)
- CD19 (CD19 molecule)
- CD36 (CD36 molecule (CD36 blood group))
- CST3 (cystatin C)
- FCGR1A (Fc gamma receptor Ia)
- FCN1 (ficolin 1)
- NCAM1 (neural cell adhesion molecule 1)
- S100A8 (S100 calcium binding protein A8)
- S100A9 (S100 calcium binding protein A9)
- SELL (selectin L)
- VCAN (versican)
